Gene class: Cell line expression cluster 62: Non-specific - Plasma proteins
Species: Homo sapiens
Database: Human Protein Atlas

Genes (192):
GINS1 ADISSP MMP24OS LOC128706665 LSM14B EIF6 PIGO PTPRA TGIF2 ZNF335 TOP1 OGFR PET117 NDUFAF5 ATRN C20orf96 PRELID3B ANKEF1 E2F1 PSMA7 TBC1D20 NELFCD CRNKL1 ZCCHC3 RAE1
TPD52L2 GID8 RBL1 PLCG1 ESF1 PEDS1-UBE2V1 MTLN ITPA WASH6P GSS SLC12A5 CENPB ZGPAT TP53TG5 ACSS2 B4GALT5 MAVS SERINC3 AP5S1 IDH3B ATP5F1E ZNF337 RNF114 RTF2 EIF2S2
ABHD12 NSFL1C ACOT8 CDK5RAP1 COMMD7 SPATA25 MTCL2 CSTF1 PCNA TRPC4AP NAA20 RALGAPB CRLS1 TTI1 NCOA5 ERGIC3 SPATA31H1 AAR2 SRSF6 PIGU PIGT RTEL1 AHCY RPRD1B GMEB2
NXT1 PRPF6 ZSWIM3 MGME1 ITCH SLC2A4RG MCTS2 CHD6 DNAAF9 GNAS DBNDD2 ROMO1 TCEA2 VPS16 RAB22A ASXL1 TM9SF4 VAPB DNAJC5 DHX35 ABHD16B ZSWIM1 SACK1D IFT52 ZNF343
SLX4IP UQCC1 CPNE1 PDRG1 ARFRP1 MAPRE1 DSN1 XRN2 TGOLN2 PSMF1 NCOA6 MOCS3 MCM8 DDX27 PFDN4 MYBL2 NANP SOX12 YWHAB POFUT1 TTPAL ENSG00000284776 RALY NDRG3 UBE2C
PLAGL2 SNRPB NEURL2 ZNF133 DNAJB2 ELMO2 SLC35H1 DPM1 STK35 DYNLRB1 ARFGAP1 STAU1 SLC9A8 NOP56 STX16 CSE1L PCIF1 FAM217B UCKL1 YTHDF1 ACTR5 MRGBP MKKS TRMT6 FASTKD5
GGT7 MANBAL PCMTD2 OSER1 MTG2 PANK2 UBE2V1 BOLA2-SMG1P6 SPATA2 UBOX5 APMAP CTSA CHMP4B SEC23B NFS1 ADNP PHF20 CSNK2A1 DTD1 ENTPD6 SMIM26 TPX2 TOMM34 CDC25B TAF4
SYS1 DLGAP4 GZF1 TMEM230 DDRGK1 CDS2 DIDO1 ARFGEF2 KIF3B PEDS1 PPDPF MRPS26 TEX261 ZNF512B AURKA FITM2 EDEM2
